Organism: Homo sapiens
Source: Enrichr library Rummagene signatures
Set type: gene sets mined from supplementary tables of open-access papers
Resource: https://rummagene.com/

Labelled up (134):
- ABCE1 (ATP binding cassette subfamily E member 1)
- ABHD14B (abhydrolase domain containing 14B)
- ACP1 (acid phosphatase 1)
- ACTN1 (actinin alpha 1)
- ACTN4 (actinin alpha 4)
- ADSS2 (adenylosuccinate synthase 2)
- AHNAK (AHNAK nucleoprotein)
- AHNAK2 (AHNAK nucleoprotein 2)
- AIP (AHR interacting HSP90 co-chaperone)
- ANXA1 (annexin A1)
- ANXA3 (annexin A3)
- ANXA4 (annexin A4)
- ANXA5 (annexin A5)
- ANXA7 (annexin A7)
- ARL6IP1 (ARL6 interacting reticulophagy regulator 1)
- ARPC1B (actin related protein 2/3 complex subunit 1B)
- ARPC3 (actin related protein 2/3 complex subunit 3)
- ARPC4 (actin related protein 2/3 complex subunit 4)
- ATP2A2 (ATPase sarcoplasmic/endoplasmic reticulum Ca2+ transporting 2)
- BAG2 (BAG cochaperone 2)
- CAP1 (cyclase associated actin cytoskeleton regulatory protein 1)
- CAPN2 (calpain 2)
- CAPNS1 (calpain small subunit 1)
- CAPZB (capping actin protein of muscle Z-line subunit beta)
- CAST (calpastatin)
- CBR1 (carbonyl reductase 1)
- CDC42 (cell division cycle 42)
- CFL2 (cofilin 2)
- CLIC1 (CLIC family member 1)
- CLIC4 (CLIC family member 4)
- CLTA (clathrin light chain A)
- CORO1C (coronin 1C)
- COTL1 (coactosin like F-actin binding protein 1)
- CROCC (ciliary rootlet coiled-coil, rootletin)
- CTSA (cathepsin A)
- CYB5B (cytochrome b5 type B)
- CYB5R3 (cytochrome b5 reductase 3)
- CYRIB (CYFIP related Rac1 interactor B)
- DNAJC9 (DnaJ heat shock protein family (Hsp40) member C9)
- DPYSL2 (dihydropyrimidinase like 2)
- DYNLL1 (dynein light chain LC8-type 1)
- EEF1B2 (eukaryotic translation elongation factor 1 beta 2)
- EFHD2 (EF-hand domain family member D2)
- EHD1 (EH domain containing 1)
- EHD4 (EH domain containing 4)
- EIF5 (eukaryotic translation initiation factor 5)
- EIF6 (eukaryotic translation initiation factor 6)
- ERP29 (endoplasmic reticulum protein 29)
- ESYT1 (extended synaptotagmin 1)
- EZR (ezrin)
- FABP5 (fatty acid binding protein 5)
- FABP5P3 (fatty acid binding protein 5 pseudogene 3)
- FLNA (filamin A)
- FLNB (filamin B)
- FLNC (filamin C)
- FSCN1 (fascin actin-bundling protein 1)
- G6PD (glucose-6-phosphate dehydrogenase)
- GNAI2 (G protein subunit alpha i2)
- GNB1 (G protein subunit beta 1)
- GSTK1 (glutathione S-transferase kappa 1)
- GSTP1 (glutathione S-transferase pi 1)
- HP1BP3 (heterochromatin protein 1 binding protein 3)
- HPRT1 (hypoxanthine phosphoribosyltransferase 1)
- IMPA1 (inositol monophosphatase 1)
- IPO5 (importin 5)
- IQGAP1 (IQ motif containing GTPase activating protein 1)
- ITGA3 (integrin subunit alpha 3)
- ITGB1 (integrin subunit beta 1)
- KPNA3 (karyopherin subunit alpha 3)
- KPNA4 (karyopherin subunit alpha 4)
- KRR1 (KRR1 small subunit processome component)
- KRT18 (keratin 18)
- LGALS1 (galectin 1)
- LMNA (lamin A/C)
- LTA4H (leukotriene A4 hydrolase)
- MDH1 (malate dehydrogenase 1)
- MOGS (mannosyl-oligosaccharide glucosidase)
- MSN (moesin)
- MYL6 (myosin light chain 6)
- MYO1B (myosin IB)
- MYOF (myoferlin)
- NCEH1 (neutral cholesterol ester hydrolase 1)
- OTUB1 (OTU deubiquitinase, ubiquitin aldehyde binding 1)
- P4HA1 (prolyl 4-hydroxylase subunit alpha 1)
- P4HB (prolyl 4-hydroxylase subunit beta)
- PAK2 (p21 (RAC1) activated kinase 2)
- PDCD10 (programmed cell death 10)
- PFN2 (profilin 2)
- PGLS (6-phosphogluconolactonase)
- PGM1 (phosphoglucomutase 1)
- PKM (pyruvate kinase M1/2)
- PLEC (plectin)
- PLIN3 (perilipin 3)
- PLS3 (plastin 3)
- PPP1CA (protein phosphatase 1 catalytic subunit alpha)
- PSMB4 (proteasome 20S subunit beta 4)
- PSME2 (proteasome activator subunit 2)
- PTGES3 (prostaglandin E synthase 3)
- PYGL (glycogen phosphorylase L)
- RAB10 (RAB10, member RAS oncogene family)
- RAB1A (RAB1A, member RAS oncogene family)
- RAB21 (RAB21, member RAS oncogene family)
- RAB6A (RAB6A, member RAS oncogene family)
- RAB6C (RAB6C, member RAS oncogene family)
- RAB6D (RAB6D, member RAS oncogene family)
- RAP1B (RAP1B, member of RAS oncogene family)
- RAP1BL (RAP1B like (pseudogene))
- RDH11 (retinol dehydrogenase 11)
- RTN4 (reticulon 4)
- SARNP (SAP domain containing ribonucleoprotein)
- SEPTIN9 (septin 9)
- SERPINH1 (serpin family H member 1)
- SH3BGRL3 (SH3 domain binding glutamate rich protein like 3)
- SPTAN1 (spectrin alpha, non-erythrocytic 1)
- SPTBN1 (spectrin beta, non-erythrocytic 1)
- SRI (sorcin)
- STAT1 (signal transducer and activator of transcription 1)
- STMN1 (stathmin 1)
- TAGLN2 (transgelin 2)
- TLN1 (talin 1)
- TMX1 (thioredoxin related transmembrane protein 1)
- TPT1 (tumor protein, translationally-controlled 1)
- TPT1P8 (TPT1 pseudogene 8)
- TSN (translin)
- TUBB3 (tubulin beta 3 class III)
- TWF1 (twinfilin actin binding protein 1)
- TXNDC5 (thioredoxin domain containing 5)
- TXNL1 (thioredoxin like 1)
- TXNRD1 (thioredoxin reductase 1)
- VAT1 (vesicle amine transport 1)
- VIM (vimentin)
- VPS29 (VPS29 retromer complex component)
- YWHAH (tyrosine 3-monooxygenase/tryptophan 5-monooxygenase activation protein eta)
- YWHAZ (tyrosine 3-monooxygenase/tryptophan 5-monooxygenase activation protein zeta)

Gene list: PMC6824562-pone.0224148.s008.xlsx-CR UP VS CS-GeneNames
Study: PMC6824562
